# endothelial microparticle (GO:0072563)

Organism: Mus musculus
Source: miEAA, GO Annotations indirect mature

microRNAs (3):
mmu-miR-124-3p mmu-miR-1a-3p mmu-miR-324-3p
